Organism: Drosophila melanogaster
Source: Gene Ontology annotations
Aspect: biological process
Evidence codes: ISS sequence or structural similarity

Genes annotated directly (2):
- CG3626 (uncharacterized protein): involved in, ISS
- Pdp (Pyruvate dehydrogenase phosphatase): involved in, ISS

GO term: positive regulation of pyruvate decarboxylation to acetyl-CoA
Any process that activates or increases the frequency, rate or extent of the chemical reactions and pathways resulting in the formation of acetyl-CoA from pyruvate. In most organisms, this pathway links glycolysis to the TCA cycle, by a series of three reactions carried out by a multisubunit complex called the 'pyruvate dehydrogenase complex', even though pyruvate dehydrogenase activity describes only one of those reactions.
Identifier: GO:0140176
Parent terms: is a regulation of pyruvate decarboxylation to acetyl-CoA; is a positive regulation of acetyl-CoA biosynthesis
Regulates: positively regulates pyruvate decarboxylation to acetyl-CoA
